microRNA set: hsa00450 Selenoamino acid metabolism
Species: Homo sapiens
Database: miEAA, miRWalk Pathways mature

microRNAs (38):
- hsa-let-7a-5p
- hsa-let-7b-5p
- hsa-miR-100-5p
- hsa-miR-106b-3p
- hsa-miR-106b-5p
- hsa-miR-10a-5p
- hsa-miR-1229-3p
- hsa-miR-124-3p
- hsa-miR-125a-5p
- hsa-miR-1301-3p
- hsa-miR-149-5p
- hsa-miR-155-5p
- hsa-miR-16-5p
- hsa-miR-185-5p
- hsa-miR-186-5p
- hsa-miR-18a-5p
- hsa-miR-192-5p
- hsa-miR-193b-3p
- hsa-miR-196b-5p
- hsa-miR-215-5p
- hsa-miR-221-3p
- hsa-miR-222-3p
- hsa-miR-26b-5p
- hsa-miR-296-3p
- hsa-miR-30a-5p
- hsa-miR-324-3p
- hsa-miR-324-5p
- hsa-miR-326
- hsa-miR-331-3p
- hsa-miR-335-5p
- hsa-miR-339-5p
- hsa-miR-346
- hsa-miR-375-3p
- hsa-miR-484
- hsa-miR-505-5p
- hsa-miR-615-3p
- hsa-miR-652-3p
- hsa-miR-92a-3p
